ZBTB40 (zinc finger and BTB domain containing 40)
Homo sapiens, ChEA3 tissue library, circulatory

Content: genes co-expressed with the factor in samples of this tissue

Co-expressed genes (300):
ZCCHC18, ZFYVE26, ATXN1L, SMCR8, CDH5, REPIN1, EGFL7, GIT1, FBLIM1, EPHA2, PLXNA2, PLCG1, LAMB1, DENND4B, CRAMP1, RAPGEF1, BCL6B, ZBTB39, ZBED4, ESAM, MTOR, GRIK4, ZNF496, S1PR1, BEND7,
ADAM15, TGFBRAP1, IP6K1, EXOC2, AC255361.1, LYL1, MAML3, MERTK, RNF40, ZZEF1, PALM2AKAP2, ZFP92, CAMSAP1, ZNF618, ZNF438, NOTCH1, SH2D3C, DOCK6, RASIP1, ZNF79, PRKD2, PKN1, SPTBN5, CARD10, ZNF512B,
SEC14L1, NFRKB, AMBRA1, PNMA6A, ABCA3, NR3C2, OVGP1, LRSAM1, TOP3B, PRDM10, FGD5, CDYL2, COL18A1, ZMYND8, LATS2, NPLOC4, TXNRD2, GOLGA8H, NINL, EPHB2, ZBTB49, GRAP, SLC45A3, PREX1, KIF13B,
PEAR1, EHMT1, TAMALIN, ZSCAN25, TAOK2, DGCR8, SOX7, ZNF609, CDC42BPB, GDF15, MAP3K3, GFOD2, SH3TC1, SHROOM2, GNAI2, CCDC88C, FBXL19, ICAM2, ITPR3, PRKCE, RGS12, ZNF697, SIN3B, UVRAG, KDR,
DNM2, LUZP1, ZSWIM8, TIE1, ACIN1, PGBD1, TSC2, CHRFAM7A, MMS19, PLEKHG4, NSD1, PHF8, CUL9, GPR161, DIS3L2, SMG5, ARHGAP31, CERK, CUZD1, RASA3, EDC4, QRICH2, RGL2, CHD8, ZSCAN16,
BCAR1, EHD4, SCRN1, PRR29, MCAM, ME3, KDM3B, DAB2IP, GRAPL, ARVCF, ROBO4, DOCK4, SLC5A4, MAP3K11, KDM2B, SIPA1, MDFI, HOXA1, STRN4, GABRR2, DCHS1, SYNJ2, ITGA5, PRRC2B, MEX3A,
MAP4K2, N4BP3, RNF31, ZNF74, POGK, KHNYN, WDFY4, ELF4, MYH9, PDGFB, MFNG, CTNNA1, FERMT3, INTS5, NUP98, MCM3AP, HGFAC, ZNF142, WWC3, ZNF205, SH2B3, HYAL2, LRRC8A, STYK1, MSN,
PCGF3, STAB1, BRPF1, NKIRAS2, TMEM140, ATXN7L3, TJP2, TAL1, NUMA1, CASP7, UNC13B, SCARF1, MVB12B, HOXD4, CD93, PWWP2B, LIMK2, SLC29A1, FBXO10, FLNB, C1orf115, BCAN, TSPAN14, FAM193A, BCR,
NBEAL2, LSG1, HOXA4, ZNF71, TRAF7, CCNB3, PARP10, TNFRSF10B, ZNF282, UBN1, MED12, CBX2, FAAH, RPAP1, CCNJL, TRIM47, CSRNP2, PTTG1IP, ARHGEF28, AKAP8L, TRMT44, SPAAR, JADE3, CLEC9A, SPTBN2,
TDRD10, PPM1F, ARAP3, TECPR1, RP11-1277A3.2, TRIM68, ARHGEF15, ITPKB, PXN, TBKBP1, NECTIN2, UBQLN4, DBNDD1, ADGRG1, TGIF2-RAB5IF, DENND3, DOCK9, MROH1, NOS3, VPS11, PATZ1, HSPG2, ZNF710, CAPN15, EEF2,
FOXO3B, MAU2, KIAA1549, PECAM1, IL4I1, ETNK2, ARHGAP27, RP11-33O4.2, KIAA1671, AJUBA, CD274, ZFTA, ZNF702P, UNC5CL, DEAF1, PCDH1, SLC37A1, LMBR1L, PTK2, HHEX, ABCB11, TRIM25, L3MBTL2, NOD1, TDRD7,
ZNF346, PTPN23, ZKSCAN2, DGKZ, CACTIN, ACR, ZNF646, CHD3, INPP5D, AEN, GTPBP1, MYO5A, ERG, USP18, INO80, SEMA3F, JAK1, DIDO1, ORAI2, MSANTD2, JRK, ZNF316, SCRIB, ADCY4, KDM2A
